Organism: Homo sapiens
Source: Harmonizome dataset GeneRIF Biological Term Annotations
Set type: biological term
Association: gene-biological term associations from literature-supported statements describing functions of genes
Measurement: association by literature curation

Genes (14):
- PRRC2A (proline rich coiled-coil 2A)
- CASP3 (caspase 3)
- SETD1A (SET domain containing 1A, histone lysine methyltransferase)
- IFNG (interferon gamma)
- DOT1L (DOT1 like histone lysine methyltransferase)
- CIITA (class II major histocompatibility complex transactivator)
- BAG6 (BAG cochaperone 6)
- ABHD16A (abhydrolase domain containing 16A, phospholipase)
- LGALS9 (galectin 9)
- EP300 (EP300 lysine acetyltransferase)
- APLP2 (amyloid beta precursor like protein 2)
- NCR3 (natural cytotoxicity triggering receptor 3)
- CTCFL (CCCTC-binding factor like)
- HAVCR2 (hepatitis A virus cellular receptor 2)

Gene set: bat3
